Organism: Caenorhabditis elegans
Source: WormEnrichr library GO Biological Process AutoRIF Predicted zscore
Set type: genes predicted for the term from their co-expression with genes already linked to it

Genes (199):
abts-3, acr-12, acr-2, acy-2, apt-9, arcp-1, B0222.1, C01C4.2, C02B8.3, C12D5.4, C13G3.1, C15C7.4, C26D10.6, C34B4.3, cab-1, cah-2, cha-1, che-12, cle-1, clh-2, cof-2, cpna-5, cup-4, cutl-15, daf-7,
deg-3, degt-1, del-1, dgk-5, dop-2, dop-3, dop-5, exp-2, F02C12.2, F09G8.5, F10E7.9, F23D12.3, F28E10.1, F32B4.5, F37A4.6, F43C9.2, F44G4.7, F47B10.3, F54G2.1, F57C7.4, flp-1, flp-19, flp-9, frpr-2, gar-2,
gbb-2, gcy-18, gcy-32, gcy-8, glc-3, glr-1, glr-5, gpr-158, H11E01.3, ida-1, ift-139, ilcr-1, inpp-1, ins-22, ins-3, ins-30, irk-1, irld-40, K02F2.5, K04D7.6, K04E7.1, K09E4.4, kcnl-1, kcnl-3, kin-1,
klp-13, kvs-1, kvs-2, lgc-12, lgc-24, lgc-26, lgc-36, lgc-38, lgc-39, lgc-4, lgc-57, lgc-58, lge-1, lim-4, lim-9, lron-4, lron-5, lron-6, madd-4, mec-1, mec-10, mec-12, mec-17, mec-18, mec-3,
mec-4, mec-7, mec-9, mfsd-6, mps-1, mtd-1, nca-2, nhr-158, nlp-14, nlp-17, nlp-21, nlp-50, nlp-99, nmr-1, nmr-2, npr-16, npr-18, npr-2, npr-28, npr-29, nrx-1, nssp-24, nssp-30, nssp-54, nssp-55,
nssp-58, nssp-6, oig-5, osm-10, pde-4, pdf-1, pgal-1, pghm-1, plc-1, pyt-1, qui-1, R02D5.6, R05G9.5, R11D1.7, R13H7.2, rbf-1, sbt-1, scd-2, ser-2, shk-1, slo-2, snet-1, snn-1, snt-4, sol-1,
sphr-1, sra-12, srd-27, srsy-2, srw-10, sto-2, T01C8.3, T06G6.3, T27A10.2, T28D6.5, tag-180, tbc-18, tig-2, tmem-132, tpan-1, trk-1, tsp-7, twk-17, twk-43, tyra-3, unc-10, unc-104, unc-13, unc-14, unc-18,
unc-25, unc-4, unc-41, unc-46, unc-58, unc-79, unc-80, W02C12.2, W05F2.7, wdr-54, xbx-9, Y106G6G.2, Y119C1B.3, Y41C4A.17, Y73F8A.5, ZC132.11, ZC132.3, ZC132.9, ZC443.4, ZC581.9, zig-2, ZK470.1, ZK54.3, znf-474

Set: sensory perception of mechanical stimulus (GO:0050954)
